# NFKB1 (nuclear factor kappa B subunit 1) (part 8 of 8)

Organism: Homo sapiens
Source: GTRD 20.06
Method: at least one ChIP-seq meta-cluster of the factor in the promoter, -1000 to +100 bp from the transcription start site

Bound genes, continued:
LOC101927237 LOC105373223 XYLT1 KRABD4 ENSG00000225138 LINC00408 IL2RG GTF2IP4 NGLY1 CPSF7 ENSG00000257576 C4orf17 ATP2B1-AS1 CYTH1P1 FBXO33 RRAD COL13A1 AC121761.2 SNRPB2 ENSG00000236731 ENSG00000224311 ENSG00000223745 ZNF83 FRY LTB
TRMT112 BLVRB ADCK5 ENSG00000228872 TNRC6C TSPAN19 SENP5 SCARB1 YIPF2 LINC00554 ENSG00000272931 ENSG00000275110 ITGAL MARK1 SLC35C1 AC093802.2 ADRA2B NPRL3 PPP1R13L ADAMTS15 TTI2 RBMX2 RNU6-531P ENSG00000254708 SELENOP
ACOT8 MEST TXNL4B S100A14 ENSG00000241790 RAET1K UPP2 DCAF8-DT ENSG00000272693 ENSG00000237273 LOC100506235 ENSG00000283234 COX5A ENSG00000276426 GBA1LP FSIP1 ENSG00000254213 ALG3 ENSG00000215154 COL4A2-AS1 MIR4498 TMEM139 RNPC3 AL731555.1 NINJ1
SCARA5 OR52B5P ENSG00000246323 TMEM132B AC123912.2 ENSG00000273734 ARFIP2 MAPK12 ENSG00000215464 MTND3P2 FMO4 PRELID1 RAB11FIP5 RHOH PLEKHG2 ENSG00000236341 ENSG00000227110 LRIG2-DT SHPRH MAP1B LSMEM2 VAMP4 ENSG00000270876 TMBIM7P Z97653.1
NCLN LY75-CD302 GLIPR1 ENSG00000270802 RN7SL346P UBE2I-AS1 AFTPH AL049794.2 RBM19 DNAJC6 ENSG00000228481 ID2 CCNJL EFCAB11 ETNK1 AL133297.1 TRIM9 AL121917.2 ENSG00000262681 AL157387.1 ENSG00000233455 P2RX4 WHAMM EFHD2 SCN7A
RAD18 WDR4 AP001437.1 MT-TN ENSG00000279140 RHBDF1 ASAP1-IT2 AC118555.1 ENSG00000230953 DDB2 ENSG00000237398 PCED1B ENSG00000220540 LAMC1 SDE2 AC104521.1 PIP4K2B KIAA0753 PCED1A ENSG00000234494 GSK3B ADAMTSL3 RAET1M DPH1 SULF1
KIF21A GTF3C3 CEP85L ICE2 ENSG00000225155 MAPK8IP1 DCBLD2 AC008662.1 RNF215 NANOGNBP2 C19orf38 ZDHHC15 SMCO2 RNA5SP350 RUSC2 NDRG4 LOC102723831 LPO UBN2 MLF2 ACOD1 ACAT2 SOX21-AS1 LOC101929662 NLRP6
TWSG1-DT ENSG00000249068 C5orf47 RNA5SP168 DPYSL4 RRP7BP BORCS8 ENSG00000283108 AC087164.1 MBTPS2 AC009950.1 AL392172.1 SLC17A7 SLC41A3-AS1 AC091891.1 SKIC8 OR2L6P SUMO2 B3GAT1-DT AC104695.4 CCDC149 SIRPB2 NUDT18 AC097639.1 ALB
ARHGEF2-AS2 DHTKD1 AC005759.1 OXNAD1 LINC00664 RPS4XP16 CLPX LOC402229 SLFNL1 MRPL52 CISH BRF2 EBF1 FAM24B TRAV13-2 ENSG00000226013 ZNF763 NEK2-DT AL445685.1 LINC00339 ENSG00000279840 LETMD1 IFI16 BLMH GRPEL2
RCHY1 EEF1E1 JPH2 ADTRP LOC124900521 ATM ENSG00000259753 CD276 PREPL LOC124900638 LINC02880 SETBP1 HMGB1P33 SNORD60 LINC00494 AC093591.2 LIX1L RARRES2P10 MT1A NLGN4X LOC105379342 GLMN ENSG00000280351 AP003465.2 FTLP9
PSPH RNU6-1160P SLC10A5P1 TIRAP-AS1 TMA7 ENSG00000200783 ADD3-AS1 HNRNPA1P49 AC011479.3 ILK SLITRK3 AP003472.2 ENSG00000279708 EPRS1 RPS6KA6 NCKAP1L ALG9 ENSG00000252238 ENSG00000235166 MERTK NEU1 TUBAP12 SERPINB3 SNX13 TAF4
PDE4B-AS1 PLEKHA8 H2BC11 EIF5A MINDY1 ENSG00000234304 PGGT1B ENSG00000231699 TRIM39-RPP21 SMAP1 ENSG00000249141 SLC12A9 R3HDM2P2 FABP7 ENSG00000278382 H3P43 ZKSCAN2-DT VMP1 RPL11 HPS1 BAIAP2L2 REG4 UNC119B LOC124900452 AC068672.3
DNAH1 SERPINH1 SNORA78 SLIRP TTLL5 CRTAM BHLHE22-AS1 IFITM10 AC112211.1 G3BP1P1 PLET1 AP005264.3 HLA-DPA1 ENSG00000260173 HACE1 LINC02931 ENSG00000100101 RPL21P97 LINC00698 PIPOX ADGRG1 MYO18A RN7SKP72 SSH1 C1QBP
ITGBL1 ENSG00000213484 LOC124904769 THAP11 PDF AL109933.1 LOC100420336 AL034546.1 ENSG00000267980 AL139384.2 TMEM170A ENSG00000262470 APOBR PRDM2 RELCH LMO7 ZBTB45 RPL34P27 TMEM150A SUPT4H1 MT2A LGR6 DICER1 H2AL3 APAF1
ENSG00000220848 PPP6C RN7SL169P IL12RB2 AC006159.2 HEMK1 C13orf42 CUEDC1 ZNF587B ENSG00000268750 HSD17B11 SLITRK1 ENSG00000283052 SCUBE1-AS1 ENSG00000238221 LRRC2-AS1 IL18 AC026954.3 C1orf167 SLC38A9 AC008735.4 AC073283.1 RHBDD3 JMJD7 PFKP
ENSG00000258777 DCUN1D5 ENSG00000217408 AL590440.1 MYLK3 ENSG00000279407 FMR1 SMPD3 CIAO1 MIR8054 ENSG00000250195 CNTROB LMF1 CHRNB1 ZNF212 RPL32P27 RNU7-42P TNFRSF13B SPIN1 SLC2A2 LOC107986837 ENSG00000273009 SLC25A36 RNU5A-7P OR6X1
ZMAT5 CAMSAP1 ARHGEF26-AS1 ENSG00000196096 WBP11 ENSG00000232627 LOC102724719 RN7SKP92 ENSG00000280291 FHIP1A-DT CMIP HJURP SLC39A1 CEP295 WASF2 VGLL2 AC016876.3 ENSG00000267140 PPIL4 INTS13 SORD2P SLC35A1 BIRC6 MT-TK C1QL2
LOC124903417 RNU6-85P CABP1-DT ENSG00000226425 ZNF670 TMEM138 CDC5L RPL31P46 ERGIC3 RNU6-804P IL17RD ENSG00000175779 POU5F1P4 LRR1 LRRC47 SYNPO2 LZTFL1 CENPI RN7SL336P NUP188 ENSG00000183981 WDR76 WDR74 AC105271.1 KRTAP5-AS1
AJ239322.1 RNU6-42P COL21A1 WDR43 TAS2R60 PPP1R37 LOC100422640 TAF7 AC110769.1 ENSG00000168852 C1QTNF6 RNU6-562P KLHDC2 TTC12-DT ENSG00000258256 TMEM132E RBL2 AC087623.2 LOC124901189 MTIF3 PUS3 ZP3 LEKR1 AC108063.1 KCNH3
AL138787.2 DNAJC7 CACYBPP3 ENSG00000271784 LINC01376 RNF44 AP000753.1 CUBN ASB16 ATXN3 AP005264.1 MRPL58 ECE2 ENSG00000229249 RNU6-824P DCLK2 PCDHA1 Z93241.1 DLGAP4-AS1 ENSG00000248350 MIR4433B ENSG00000281641 ATP2C2 DCAF5 MIR3162
NHEG1 MANBA ENSG00000250349 RN7SKP285 KATNA1 CYB5D1 CCDC171 CD40 NSUN5 AL159169.2 SEC23B CLCNKA CLIC5 MRPS24 ARHGDIA RN7SKP260 MARVELD2 PEA15 RPL31P64 REL VTI1A ENSG00000249786 ZNF195 ENSG00000280233 ARL14EPL
SNORD46 RNU6-680P ENSG00000255790 ENSG00000269139 NRG1-IT1 CBLB SLC36A3 MIR17HG ENSG00000278305 ENSG00000228112 RHOBTB1 PSME3 AC009654.1 AL138966.2 RPL35AP12 STRA6 EIF4ENIF1 PRDM15 RN7SL225P KDM4A ENSG00000231397 IGF2-AS RCCD1 ADARB1 PRSS35
EOMES ING3 ENSG00000254198 PARK7 AL359711.2 LAMTOR2 PRR14 LINC01271 ENSG00000170919 ATP23 FBXO42 AC008622.2 MIR4692 NPPA-AS1 EHHADH TRIM45 IQCH DPYSL3 FIRRM AC016252.1 VPS11 SMG1 RN7SL279P AC079896.1 LOC101927908
ENSG00000181355 AQP8 CHRM1-AS1 MT-ATP8 KBTBD4 IFNAR1 EPHA10 AC093843.1 TMEM243 ENSG00000219986 RNA5SP198 ITGA1 AC092652.2 OTUD6B RPL21P31 ARL5A B4GALT1-AS1 ZNHIT6 LOC124903423 ZNF3 RPL18P8 ENSG00000283529 RPS27AP12 ERBB3 MIR193A
SNORD3P1 SYMPK ENSG00000253920 GOLGB1 RNF217 STRN3 ATP5IF1 ZNF687 ENSG00000247570 SH2D3C AC004023.1 LINC01775 ENSG00000236617 AC002386.1 MED8 CR848007.1 LALBA DSTNP3 TSPYL1 SCLY DIDO1 SNAP47 ENSG00000224256 LOC101926956 KRT79
RNU6-1277P SLC2A10 MACIR RNU6-1248P ABCA4 ENSG00000269383 IGLV3-9 MRPS31P5 NCAPD3 DGCR6L F3 TIRAP AC015795.1 ENSG00000282381 AC005841.1 FAM227B AL589935.1 TMEM94 PRDM5 MIGA2 CORO1C NKX6-2 LOC105379051 RBM48 C17orf67
PSPN AC005899.8 NDUFS1 B3GAT3 RNASEL MEX3D ENSG00000220758 VXN ENSG00000225046 ENSG00000230946 DNPEP-AS1 LOC124905271 SARAF OAZ1 ENSG00000283219 VSTM2L GPHRB RPL19 EXOG ENSG00000236473 KCNJ11 ENSG00000230955 PCLO LOC124902923 RN7SKP37
LPP-AS2 RUNDC1 LOC389199 MEGF6 RPL37AP6 RPL12 ABHD14A-ACY1 LPAL2 CFB PLRG1 LIG3 ENSG00000174840 AC005779.2 AC103702.1 RAD21-AS1 ENSG00000227160 ENSG00000270369 CREBRF CYP3A5 CHL1 AC138028.5 AP000781.1 TOM1 SLC43A2 AC128687.2
CLEC2D ENSG00000241990 LRFN5 MYL12B LILRB4 MEF2C RPP40 TLE4 UFL1 RMI1 TMEM63C MIR3680-1 SLC15A3 SPHK2 VWA8-AS1 ENSG00000231793 RNU6-1265P AC005253.1 FTCD AC008277.1 NDUFB8P2 PLK2 DAGLA NXF5 LANCL1
AMN RPL24P5 ASB16-AS1 LINC01751 ABCB6 KRTAP3-1 PABPC1 ENSG00000283277 C6orf141 RN7SL504P RBBP9 SLC2A1-DT ENSG00000233528 TMPRSS15 PPT2-EGFL8 ENSG00000198738 MYL6B-AS1 ENSG00000239985 RADX TBC1D3P7 RN7SKP24 TTC7B-AS2 AC008026.3 ENSG00000260874 RBAK-RBAKDN
ENSG00000271537 LOC105374971 ACSL6-AS1 NFS1 KIF22 DENND3 AC012370.1 HRGP1 AC025437.4 PIGA LRRC14B STEEP1 SLC20A1 DDR2 GRM4 ENSG00000278877 LOC124901194 GGA1 H3C8 ENSG00000188399 PPP1R8 FOXD2 CD1A MAST3 SLC25A35
DCUN1D3 ZFAND5 P4HTM RGSL1 MIR208B ENSG00000163602 NUP214 CYP4A11 ENSG00000245322 ATP2B3 NUDT19P5 STX11 CHUK TMC4 ATL3 LINC00607 POLR2E MIR6165 ZZEF1 IRAK4 PRELID3B BIRC2 ACAD8 ENSG00000238082 NDUFC2-KCTD14
KGD4 RPSAP64 ENSG00000255921 SPRED2 PCGF6 ENSG00000237753 CD19 ENSG00000272869 ENSG00000233829 UQCRB ENSG00000229052 ENSG00000235663 PRDM1 CC2D2B ADA2 NIPAL4 ENSG00000280093 ENSG00000233847 ENSG00000249249 ENSG00000241295 RPL34 MIR3920 AL354733.2 TEFM ME1
XRCC5 BAG4 AKAP11 ENSG00000224086 MSI2 ERICH4 ENSG00000228935 MARF1 CTCF DBNL UBE2A YAP1-DT APLP2 RAB15 VPS37B ENSG00000270409 ENSG00000248764 SLC3A2 GPSM3 SLC33A1 MIR4307 CRELD1 DNAJC30 RNU6-1187P DPF3
CYP2C9 TRBV24-1 RNU6-97P AC010223.1 CCDC136 FSAF1 ENSG00000251999 TMEM43 MIR5092 ZNF75A PIF1 C6orf62 AL451137.2 MFSD1 ERLIN1 SLC30A9 NTN1 PDGFD TMPRSS4 AC021506.1 ADGRF5 GPR143 PTP4A3 HSDL1 PXN
ENSG00000261303 ENSG00000233189 AC010547.2 AC005304.1 NCKAP5 VN1R11P CASQ1 APEX2 ENSG00000240216 FKBP1A MASTL ENSG00000197943 MISP3 TUBE1 SNF8 PPOX ENSG00000226057 RAB23 MIR1284 ZFX-AS1 ABHD16A AC106789.1 MIR425 ZC3HAV1L TP53TG5
SSUH2 CPT1C ENSG00000233806 ENSG00000279310 GINS3 ENSG00000227014 EHD1 CCNC RPS3P5 ECI1 TMEM171 RN7SL502P USP2-AS1 SCN8A RNU7-104P MIR153-2 TMEM26 PRR14L TNFSF14 ATAD2 AGO1 SH3TC2 HCFC2 ORAI1 LOC283038
ENSG00000225665 MROH5 SIGMAR1 GAS6 SLC25A16 ENSG00000255663 PPP3CB-AS1 SMIM1 RNU7-47P PVRIG DDX60 KNOP1 AC078846.1 ENSG00000243328 ENSG00000145979 RAP2A CFAP20DC DCAF6 LINC02369 DLC1 IP6K2 ZC3H12D OSBPL1A AC008687.3 MIR4472-2
CTAGE7P FAP HSD17B1 ENSG00000258620 ENSG00000256310 SLC43A1 SLC27A1 AP001007.3 ENSG00000270321 SCML2 ENSG00000257894 ACOT7 TRAPPC3 STK17B ENSG00000234832 COQ8A LOC105375743 ZNF771 DDN-AS1 NR2C2AP ENSG00000266913 ITPR2 AC087239.1 DDX11 GATA3-AS1
FMC1-LUC7L2 SULT1A2 NADSYN1 AL354892.2 AC116903.1 LINC01447 AC008438.2 LINC02272 AC092687.2 ENSG00000273047 DRC7 NPEPPSP1 ZNF329 ENSG00000253173 SF1 ZNF285 AC007493.2 MTNAP1 RNA5SP96 TMEM231 SNED1 ENSG00000232115 NR1H3 FAM13C TRAK1
METRN PCBD1 SNRNP35 NFRKB ENSG00000255400 CDC23 CABIN1 ENSG00000259557 LOC124904802 COMMD5 ASXL3 DMGDH SMARCAD1-DT LOC124903420 CCDC62 RBBP4 RBM14 ZC3H4 ENSG00000232728 ZNF367 RNU4ATAC11P DNAJC3-DT AP3M2 ENSG00000235609 C6orf120
KCNQ3 EWSR1P2 CFAP276 HEATR9 DNAJB9 MAP1S IFT57 WWC1 MANSC1 AC018362.1 MRPS17 CEMIP2 RNF40 BNIP3P47 CRTC2 TGFBR3L PCF11 ORC1 ENSG00000261348 PRAF2 KIF27P1 ENSG00000258694 MBD2 ENSG00000254106 RABGAP1
AC022087.1 MICOS10-DT ABHD17A UBN1 MCEE HTRA1 HSPA4 ENSG00000224981 PHB1P14 NUTF2 INSM1 OAF ENSG00000238137 ENSG00000270332 ENSG00000264659 ZNF714 TMEM120A AL603840.1 ENSG00000169093 WDR13 LRRC37A5P TSR1 EFEMP1 PCMTD2 LOC93429
AC006557.3 LMNTD2 NEIL2 AHI1-DT RPS15AP24 GHRLOS ZNF93 TSTD2 MIR193BHG AC108463.2 MIR5696 CATSPER2P1 ENSG00000224727 DENR LOC124906002 ENSG00000235010 NWD1 DMD ENSG00000213076 ENSG00000263212 RN7SL568P ZSCAN10 VCX3B BLK MPZ
LINC01252 SNORA41 NUP88 ENSG00000250238 ENSG00000250540 RUBCNL ENSG00000125695 CASTOR3P TRAM1 RNU6-1231P ARHGEF33 FBXO28 ENSG00000268107 ENSG00000215067 DBT MYBPC1 SLC29A2 CEP78 TNFAIP6 ST6GAL2 CCDC9 RPP21 TAX1BP1 VSTM2A-OT1 MNDA
ENSG00000248161 AC108134.2 LINC02076 AC068898.1 LINC01600 POLR1E TMEM237 ENSG00000279465 ENSG00000254786 NBPF19 KLB INTS6 CUEDC2 GUCY1B2 IGSF9 TRAPPC6A ARPC5 BTBD2 ANO7 AP1G2 ENSG00000232173 AL035658.1 PAXBP1-AS1 RNU6-805P EMG1-1
LYSET RASAL2-AS1 SPNS2 GHET1 ENSG00000278928 OR5M10 RSRC1 LILRB2 CABLES1 IGDCC3 SNORD70B CHIA LOC105375924 RNF213-AS1 KCTD15 HEY1 ENSG00000233058 PPP3CA-DT LRRC2 ZNF799 RNU1-16P AL450992.1 ENSG00000235571 LINC02271 CD2BP2
FBXO2 AC015522.1 ENSG00000227671 RNA5SP266 AL049747.1 ENSG00000253072 RNU6-370P LGALS13 MFF ENSG00000254163 UBE2V2P4 ZNF528-AS1 AC022098.2 ADGRE1 PM20D2 AGRN ENSG00000226435 ACTN2 KLHL29 MTUS2 KRT36 AC079171.1 AC023632.5 AC113355.1 ITIH1
FGB CD109-AS1 AC008737.3 ENSG00000216687 CNOT11 ZC3H15 HID1 DTX2 DARS1 AL133243.1 OR51I1 MIR5689HG AL137856.1 AC064836.3 EGFL8 LINC01852 RNU6-1176P ST18 ENSG00000246334 LINC01676 HMGN1P8 ZNF516-AS1 MNX1 AF129408.1 ARMC8
TMEM52B GGH CDRT4 ZCCHC9 ENSG00000236677 AICDA FSIP2 NF2 H2BC17 SLC67A2 AL122035.2 CYP51A1-AS1 AASS AC004672.2 GBX1 RPS27 ZC3H8 DAGLB NEIL3 SPINT1 AC079070.1 GNMT MYH7B CD109 NUGGC
RUNX2 RCOR3 RN7SL202P TMEM183A UBE2K AC012564.1 MTCO1P46 TBXT ENSG00000279259 ZFHX4-AS1 PHRF1 PLEKHA1 CUBNP1 ARID4B ENSG00000280987 CLTCL1 UBE2I ENSG00000267209 LIMD2 ACTR2 PARD3 ENSG00000217680 AL121906.1 ENSG00000118903 AC021785.1
MSN YY1 AC099343.2 LUZP1 ARHGEF10 AC093871.1 ENSG00000265257 MAD2L2 ENSG00000125899 AP2A2 ENSG00000229647 CTAGE3P NDUFAF2 THEM4 RNF5 CCDC61 TDRD7 ENSG00000259521 RNF4 RNA5SP138 ENSG00000283233 ENSG00000229256 DDX25 NOVA1 LHX1
EXO1 C11orf52 AC137630.3 PTGIR ENSG00000239793 CPTP AC007405.3 AC053503.5 MIR6782 DBF4 SLC10A6 ENSG00000233937 CNPY4 TAGLN2P2 DHX8 ITPRIP PIGX GLIPR1L1 B3GNT9 BRWD3 SPAST ENSG00000253688 RAG2 POLR2J3-UPK3BL2 RPLP0P10
ENSG00000201423 RNF121 ALKBH2 MTX3 NEK6 WAC PLEKHO2 LIMS2 ENSG00000263682 SORL1 ENSG00000215512 RASSF8 GRIFIN ENSG00000267395 MIR6793 KPNA2P1 DNAJA3 ZBTB41 KLHL21 FAM86EP BRSK2 ENSG00000256937 TXNRD2 ENSG00000279125 IFT74-AS1
PNN ENSG00000151327 PPM1F AC006116.5 ZNF675 PTX3 ENSG00000265126 PCDHGB2 PDPR TBC1D24 ENSG00000250877 TRIM54 WASHC4 CFAP92 ENSG00000232369 ENSG00000238242 DDX19A-DT ASB10 MEP1A ZNF451 AC007679.1 DCHS2 LGALS1 CS FAM131C
VWA8 C1orf198 LIX1L-AS1 RSPRY1 RHCG MIR3133 SLC18A3 ENSG00000244171 WFDC21P WDR54 RPS24 ALDH1A2 RNF207 SEC22A AKAP19 CRIP3 HPDL PTK2B CD300A MARCHF10-DT TXNDC12 HUS1 ENSG00000223514 FGF12 LCE5A
AC012467.1 SH2D6 TMC5-AS1 PIGP ENSG00000257839 MOB4 OR2L8 C10orf143 TMEM168 ENSG00000178596 ENSG00000261759 LINC02623 METTL6 RPL10P12 ENSG00000260521 EME2 RNVU1-32 NORAD ZNF557 MTHFR MED6 PSG6 RNU6-863P ENSG00000226212 ELAC2
NDUFB11 UHRF1 PATJ CTDP1-DT ATP2A3 ENSG00000266708 TRIM40 NUDT16L1 EPG5 PABPC4 TIMM21 ENSG00000230681 CTBP2 TRAPPC14 GEMIN4 FO704657.1 EPSTI1 OR8D2 PCTP PIP4P1 NSMAF LRP2 EIF2D ENSG00000274813 TAF13
RLF AC009054.1 AC241644.3 PPM1B AC021594.2 LOC100420580 SLC38A5 ENSG00000234663 LINC01864 KLHL17 BARD1 RPL24P2 RPS26P48 TNFSF15 RC3H1-DT UNG RPL13AP19 IFRD1 ARL3 CBFA2T2 PDCL3P7 ST20-MTHFS ENSG00000233626 ENSG00000250400 AP4M1
MIR570 AKAP2 DCP1B BRCA1 MIR6804 C1QTNF9B PSMA6 MIR4674 ATP10D ENSG00000264914 CAPN2 NXPH4 LAT AP006287.2 PLCG1-AS1 KDM8 FMNL1 ACSL6 ARL2-SNX15 AK3 ENSG00000283635 CDNF ZBTB25 ENSG00000238266 ENSG00000229498
ENSG00000232647 KRAS ENSG00000249846 PZP AL138921.2 ENSG00000274977 PLLP RPSAP65 ENSG00000235689 SNRPA1 TRAF3IP2 FOXP2 ZBTB38 SETDB1 GABARAPL2 NDUFV1-DT RNU6-82P LUARIS ATOH8 AC234772.2 TNMD CCDC3 AGAP11 NEDD4L MFAP5
FETUB FBH1 AC004381.1 CCDC162P RNU6-1271P PLAA NALT1 PICK1 NKX3-2 RIOX1 LINC02395 AC090502.2 MIR6853 DNTTIP1 MDFI ZFAND4 TRIP6 RNF6 AL021707.7 ST6GAL1 SOBP SNORA57 YAE1 ZBTB26 MRPS26
ACACB AL513324.1 SLC7A1 SULT1B1 SLC41A3 F2RL3 SLC25A26 PRDM16 LRTM3 ENSG00000197185 MYL5 RPL24 IFIT2 CLUHP3 ZNF768 G2E3 AC090198.1 DDOST CYB561D2 HGS TMCC1 OR1R1 NSG2 TANGO2 SRSF4
UGT1A7 AC009102.2 CTIF C2CD4A ITGB6 RAD50 ENSG00000228860 NDUFAF4 NDST2 SLC25A28 PECAM1 NFKBIE ENSG00000225347 ORMDL2 SERPINE1 FRMD5 SEL1L ZNF737 PDCD7 DNAJC21 BOD1 MPLKIP LOC124900464 FECH ENSG00000219274
THAP1 AL133260.2 CRELD2 C10orf88B NINJ2-AS1 GADD45G RXRB FAM86C2P MIR1256 ENSG00000270778 ENSG00000248521 SLC39A8 ARSJ PMEL SSB CCNT2 RN7SL678P ZSCAN26 ANAPC5 UBB C22orf46P AC073530.1 RNU6-708P OR5BT1P CHD2
PDGFRA AC117498.1 RNU6ATAC39P PAIP2B ENSG00000255892 TFDP3 TCP10L BFSP1 RNU6-821P ENSG00000254247 LPCAT3 ENSG00000248475 ENSG00000277881 POLE3 LINC00540 KCNIP2-AS1 ANKFY1 BLOC1S1 RAB18 FBXO30 DVL2 SNORD104 TCTN3 IGSF11 DNAJC19
C5AR1 ENSG00000196741 MTND1P27 FABP12 MT-RNR1 ZNF596 RPL34P18 GPR68 SLC6A2 ENSG00000189145 PRIM1 TRIB3 PCDH10-DT COMT MCM8-AS1 FJX1 RNU4-41P AC008991.1 RPS6KB1 CCDC102A DDRGK1 ZSCAN9 ZNF474 AL139230.1 FZD7
MAPK10 AC010307.3 SLC26A4 TSC22D3 ENSG00000224713 SLC25A1 MTLN MRPS11 TXNRD1-AS1 LOC100507250 DRC2 ENSG00000261485 BPNT2 SHISA7 ENSG00000257135 NUDT16 CRACD DOCK7 COMTD1 MIR4280 AC009478.1 TMEM161B-DT HIPK1 ARHGEF16 SIMC1
ENSG00000283224 VPS35L KIAA0513 MYH15 G3BP2 ENSG00000234962 DTHD1 SCYL3 TBX1 CUTA NME6 RNU6-500P GDI1 MTCYBP35 SNORA50C ENSG00000267797 C2CD2L ENSG00000231445 RPL7AP82 CTSC ENSG00000231304 AC112721.2 LOC101927572 MIR588 CEP192P1
RPL34P28 TPMTP4 MSH4 GGN NSMCE3 PSME3IP1 ENSG00000228169 PCGF2 GK POLN BMS1P4-AGAP5 RNASEK HYAL1 PGAM1P3 SNAP25-AS1 ENSG00000236378 ENSG00000233263 PLCB4 YPEL1 ENSG00000255465 C1orf21 PRR7 CDK11A LINC00504 DENND1B
MIR4435-1 ANLN HES1 ATP1B3 KAZALD1-DT FGF21 DCDC2 ENSG00000236713 GLI3 SNX27 RNU6-842P ENSG00000259845 R3HDM2 ENSG00000260103 RN7SKP164 TFPI FGF9 DDIAS ENSG00000283368 TBC1D23 RAB27A LONP1 EPN2-AS1 RPS5P5 EEF1A1P35
PLPP2 ANKLE1 AC007406.5 AC107081.2 ING1 FADD SLC7A6OS IL5 GATAD2A ARNT ASB14 EIF1AD ENSG00000227036 VAMP7 USP11 DRC11 MPV17L2 BTF3P14 ENSG00000254467 ENSG00000232407 NUP42 TRIM47 ENSG00000258373 HAS2 FRS3
RPSAP31 MYOF DNAAF4-CCPG1 SNORD59A ENSG00000237173 PRANCR CDH26 FUBP1 NKAIN4 PPCS C2orf69P4 LINC02003 RGS7BP OSBPL6 IVD ENSG00000270504 SMIM36 MOXD1 KAT8 ZNF800 CASP8AP2 BIN3 ENSG00000213091 MLLT10P2 C7
CNBP AC010157.1 HMGN1P6 IDUA BSN IGSF8 RAB2A TESC AL031651.2 CYB5B ENSG00000231878 MAD2L1BP AL138995.1 ANO3 HOXA6 KRT42P RNF146 LINC02809 RPL31P30 NR4A1 ENSG00000257292 WDR35 YTHDF1 FKBP11 RNA5SP241
SNX2 LOC286083 ALG1L10P NBPF26 LINC00945 PRR23C MT-TT KRT8P6 CCDC97 EEF2K ZNF621 SLC35B3 DNTTIP2 MIR3649 MEIG1 S100A3 SAMD9 CENPN PSMG3P2 RASSF9 C20orf144 BMP5 NECTIN4 AC008686.1 SHPK
IL1R1-AS1 RRP15 E2F8 UBE3B AL160313.1 MBNL3 RNF175 AL807761.3 AP1M2P1 TFE3 AC026741.1 AC068831.6 PPP2R5C CCN5 GNG3 BMERB1 FMO11P AC087430.1 ELOC TMEM87A RNU7-50P ZFHX3-AS1 PPP1R1C CHSY3 ENSG00000270896
NELFCD RNU6-468P CHD6 AL162274.1 MMP24OS TBC1D19 ENSG00000228327 OR9S24P ANKRD12 TRNT1 SPON2 SFTPD NSUN7 AL078587.1 ENSG00000165121 ALDOA GPER1 PTGS2 SLC9A1 LOC105373346 NUDT21 ENSG00000266950 SRP68 BTF3 DPY19L2P1
TBCC KAT14 ZNF860 ENSG00000145075 PAMR1 RPL17P22 TGFB1 MINPP1 ENSG00000226243 IL6RP1 ENSG00000227028 MT-TQ LINC02914 ATL2 RNU6-786P GPX3 WIPI2 BCL2L14 PRELID1P1 CFAP73 DLST ZNF692-DT USP35 RNU6-1340P WDR46
NAA80 ENSG00000235032 ENSG00000237704 ENSG00000283000 RRAGA RPL31 YTHDF3 THSD4-AS1 SAMD11 ENSG00000219627 ENSG00000259983 PHC1 KCTD7 AC073071.1 OXSM MIR4300HG CYP20A1 AL360268.1 LINC00989 MIR5589 FBXW2 APOL3 PRSS41 IL34 ENSG00000234775
RPL37P6 HECTD1 CLN5 MTCO3P2 ENSG00000255286 LOC107986178 RN7SL621P AC008915.1 MTND1P5 AC073325.1 LINC01730 AFAP1 SLC15A2 GAD1 PDCL AL138895.1 ENSG00000205361 ENSG00000224856 CD40LG ZNF793 RABL2A ENSG00000225356 RWDD3-DT NECAP2 MED15
ENSG00000228903 CSRP1-AS1 ENSG00000225938 ENSG00000256591 PGBD5 OBI1-AS1 ENSG00000255968 ENSG00000232334 KIAA0825 RELT LINC03008 RBM18 XPC RNFT2 MBNL1 ELF4 AP003071.4 ENSG00000271361 DKK1 TMEM25 ITGB1-DT ENSG00000278987 LOC101927661 EIF3L ENSG00000205105
SEMA5A ENSG00000253852 RPS2P13 CDK11B MMP12 CITED1 ENSG00000242791 TBX20 RPS6KC1 ENSG00000259054 DECR2 RNU6-1078P MIR6825 ENSG00000124224 ENSG00000258446 MGAT3-AS1 SLC35B4 ENSG00000233766 LINC00208 ENSG00000235181 BNIP3 DBIL5P ENSG00000282111 ENSG00000236567 RAD23BP1
N4BP2L2 STAT4-AS1 SPPL3 AC100781.1 PARVA NAP1L1P1 MRM2 ZFYVE27 AC113391.2 AC118755.2 ANKRD13D FBXO21 GLB1L3 STAU2 AC009831.1 CD101-AS1 ENSG00000273217 MIR7-3HG AMN1-AS1 RPS2P23 ENSG00000259577 LINC03002 TRIM35 ENSG00000248128 NT5DC3
CDH8 STON1 HOXA1 BLTP3B-DT GPRIN2 AP001429.1 IGHV3-32 GMNN FLOT1 PPA2 AQP7 CCDC7 LINC03014 NSMCE1-DT IGKV1D-17 BCL2A1 MTND2P22 ENSG00000270090 AC007731.3 ENSG00000152926 ENSG00000225670 ZBTB47 PTRH2 FNDC3B RFESD
TRAJ44 AP000864.1 TOMM70 SNRPC CES3 ENSG00000159239 PCGF3-AS1 ENSG00000215838 ENSG00000249311 CAPN1 PEX3 DCLRE1B TES ESRRA IK CAMK1 ENSG00000283084 ENSG00000229087 KCTD17 IGHV3-23 TIGD2 PLPP5 CD55 ENSG00000257488 ENSG00000232718
ENSG00000251296 METAP1 ATF7IP SCLT1 ACOT6 PDE4DIPP6 DTWD2 AC104662.2 FLNB LOC124904380 CNNM4 ENSG00000203363 TBX6 RN7SL443P OLFM2 CLIP4 H2AC4 PINLYP ENSG00000251516 KCNN2 SMIM14-DT FKRP FLJ13224 BSN-DT EPC1
AREG FRMD1 YJU2 RPS9P2 ENSG00000258542 FAM151AP1 MIR4999 ZBTB39 FAM225A KPNA2 BUD31 RNU5A-1 RN7SL708P RPS2P30 KRT40 RCBTB2 WFDC3 ATP6V1H ALLC BIVM ENSG00000274949 AARSD1 RN7SKP117 CHML CAMKK2
BBLN AC107980.1 LINC00662 SDAD1P4 COQ7 EQTN CNOT10 GRM3 E2F7 NDC1 ROR1-AS1 LINC00239 AC087276.1 DSE TH2LCRR AC005291.2 MT-ND2 SIX3 MEAF6P1 PIM1 DEPDC1B KANTR PPFIBP1 IGHVIII-38-1 ECHDC2
SDHAF1 LINC01392 REV3L AC135782.3 REXO5 PRB1 LINC01565 ENSG00000243388 AC002310.4 MIR616 ENSG00000131982 MIB2 FBXO46 KCTD5 DCTN6-DT NUDT3 VPS13B ENSG00000260657 UBE2E2 ENSG00000230258 LOC105374780 ENSG00000237955 RNU6-1094P SLC71A1 PDLIM7
POLR1B AC104667.1 RANBP17 ZNF566-AS1 CD9 DCAF4 AL158211.3 ENSG00000224441 CHRM3-AS2 MIR3181 ENSG00000281370 WDR26 HPCAL1 TMEM220 LINC02980 CNPPD1 HMGCS2 ENSG00000260943 ARHGAP1 CIC ENSG00000238259 RUSF1 TTK TARID RN7SL731P
IMPDH1 TET3 CTDSP1 AP001496.2 LAMP3 TRMT2A OIP5-AS1 RNU6-689P EMC4 MCF2L MIER3 WDR55 ENSG00000271680 PARD6G ALDH6A1 SCO2 STXBP5 CHRNA6 ERP44 COL22A1 DLGAP1-AS6 C1orf216 DUXAP11 TM2D3 ENDOG
LIPA ACTP1 ENSG00000227487 ERBIN ENSG00000269761 ENSG00000226046 SNUPN LARGE-AS1 AL080276.2 ENSG00000266929 TRAV8-3 ENSG00000259121 GJD4-AS1 COX7C RNU6-425P ENSG00000283043 CCL3 NXPE4 AL022322.2 SMPD4BP PADI4 METTL13 MRFAP1 SASS6 PCDHGC5
MIR27A AL589843.1 ENSG00000237259 UNC5B-AS1 UST RPS18P6 ADAP2 ENSG00000278480 ENSG00000213904 ENSG00000167807 PIEZO1 ENSG00000214347 FBXL8 AC022509.4 KCNJ15 ENSG00000265168 ENSG00000253861 ENSG00000279202 BBS1 AC036101.1 RNA5SP456 PLA1A ANKRD7 FOXL1 XAGE3
ENSG00000240219 SELENOV ROMO1 SNAPC1 ARID5A RNU6-451P LCLAT1 LRGUK ENSG00000237609 RPS3P1 DVL3 CTNNA3 MIR759 METTL25B AC091979.2 PNPT1 TCEAL9P1 NFKBIZ SAT1-DT ENSG00000230438 ELMOD1 VASN ACP1 LINC-ROR ENSG00000258892
LINC01445 VIPAS39 LOC105377672 ADAM22 PSMB4 LNPK LAP3P1 GNG2 AC011484.1 U2AF1L4 RBM11 ABCB9 TOR1B ENSG00000231206 ENSG00000279488 MLXIP CNTFR AC092111.2 CAMK2A GNB1-DT TCEA2 STT3B KIF19 ENSG00000281311 GPR137
KRTAP9-6 LRRC42 LYPLAL1 MYO6 RELB H3C12 RAB4A MYO3B-AS1 GLO1 RPS14P10 RNU2-40P CADPS GTF2F2 AC009988.1 AL390866.1 INPP5E ANKIB1 FAIM2 AC025423.1 PCBD2 FBXO34 GNPTG RBBP8 TNP1 PDSS2
OR6K1P FAAP100 LOC105370103 TEX56P KCTD1 ENSG00000273189 AC002551.1 INTS7 ANXA5 SLC8B1 ENSG00000255236 ENSG00000265342 ENSG00000251484 MAP2K3 LINC02192 ENSG00000283411 WSCD1 REEP3 KRT8P12 ENSG00000249353 ZNF44 USP42 DENND5A NDUFA6 ENSG00000252409
ZNF705A ENSG00000231703 VHRT CDYL2 SEPTIN9-DT H4C16 ECE1 RNU4-92P LINC01353 IL4R COMMD8 AC007375.3 GATAD2B MT1X VSTM4 PANX2 PPP1R14B ENSG00000270136 PRRC2C TENT2 VRK1 STARD6 EAPP ANKRD1 RNU6-841P
LDB2 HIBCH ZMPSTE24 PCHILR ENSG00000279243 ENSG00000261778 TPRG1 ENSG00000236269 THAP9-AS1 LSM2 PTDSS2 LSM1 RN7SKP213 GGT7 SERGEF C1orf122 AL359921.1 CANX TMEM229A FAM184A BUD23 MIR651 RRS1 MIR4433A HMBOX1
IL15RA RNU6-1261P NME7 AC099788.1 AXDND1 PSG11 MPHOSPH6 GPR176-DT SLC25A18 SMG6 HMGCR RNU7-10P NFATC2IP-AS1 ST14 LRP6 POLR2F-AS1 GRK3 VASH2 AL136090.1 RNU6-20P LOC124900520 RPS15P1 TTYH2 AL596094.1 LINC02715
RPL34P20 ZDHHC20 CKAP4 SLC26A6 CMTM7 LOC100419073 SCMH1 CENPW LPXN AC127002.2 RNU5E-3P PRICKLE2-AS1 ACTN1 NBPF12 MYL6 COCH AC084781.1 CELF1 HDAC5 SLC30A10 AC092567.1 PLB1 FOXJ3 ENSG00000283408 MARCHF5
PDE4DIP STAT4 ENSG00000242735 NECAB3 AC026401.2 CLASRP TFF3 SNRPE LOC124900256 MIR3678 EIF2B3 LOC124902897 SNAP91 AC091614.1 ENSG00000224565 LTBP4 PIK3CD-AS1 PLEKHH1 NCDN CLMN ME2 ENSG00000283352 WARS2 PCYT2 CCL22
ENSG00000214826 CYRIA FBXL3 XKR8 AC067750.1 ONECUT2 OLA1 CYB5R2 RYR2 ATP5MC2 C10orf95 SPARC LOC105370777 VANGL1 CTNS AL672277.1 YIPF1 AC008067.1 ENDOD1 ATG14 LRRC24 RPL23AP11 UPP1 TAAR2 ENSG00000258251
CWF19L1 ST6GALNAC2 DPCD ZNF263 OR7E28P ITPKB HTR1A ENSG00000229560 LINC02764 ENSG00000268643 ENSG00000253798 DUSP18 RPL8P4 KLHDC4 OTUD4 RELA ODAD1 HOXB13 C1orf226 RNU7-172P ENSG00000267740 MIF4GD-DT ZNF624 GCSAML ENSG00000248249
PLXNA4 RAB9A POPDC1 ENSG00000223589 AC087289.2 PYY ENSG00000184220 WDR89 HMGB1P5 RNU7-49P UBAP1 AQP4 AC008406.3 AL158042.1 MT-ND1 LINC00163 RNFT1-DT SPATA13-AS1 STAP2 ENSG00000188185 ASCL1 RXRA AC073641.1 TOR3A IFNGR1
RNU6-421P SFT2D3 GADD45GIP1 ZNF503-AS1 LINC02436 CNTRL NOL7 MT-CO3 MIR3681HG PGLYRP2 CHN1 SGO1 MRPL46 RNF8 METTL2B LRIG1 RNH1 CCNE1 ENSG00000239911 THAP12P10 ENSG00000230607 ENSG00000251003 ENSG00000255439 KAT2A ENSG00000277013
ZNF681 AC016152.1 LOC101927557 ZNF337 AC104793.1 AC010605.1 TEDC2-AS1 PPAT CORO2B LOC401703 SIRT7 C14orf119 PWWP2A AC068987.2 BTBD7 TCF20 ENSG00000253702 ANO6 BKGD SLC25A45 BICRA-AS2 LY6E JUND MTX1 CISD2
AC011456.1 AC008429.3 FASN AC010634.1 LINC01623 DCLRE1A NPM1 MAOA AC008894.1 SNORA63E TRBJ2-7 ENSG00000220884 ENSG00000231599 AC067817.2 MIR361 ENSG00000273654 RPS27AP20 SVBP RNU6-951P ZNF141 FOXK2 STK4 MBTPS1 NUP93 SNORD49A
MIER1 TMX2 VAMP3 SPACDR SMPDL3A KANSL3 EID2B DNAJC16 RUSC1-AS1 NUBP1 ZNF778 ZCWPW1 AC010542.2 MRNIP-DT S100A11 PADI2 ENSG00000224260 RNU4-23P KCNQ4 WDR86-AS1 PDCD1LG2 LINC01480 POMK AC024270.3 NOS3
ZNF425 ARSF ENKUR MIR4659B LOC102724877 MORC4 MTND4P2 SLC6A20 ENSG00000238018 RNU1-38P LHFPL7 ZNF749 LOC124904863 TEX41 ENSG00000250222 NAA15 CGRRF1 ZBTB48 NRL PARP14 KANSL1L LOC101929536 ENSG00000276514 SCARB2 BROX
LOC100421985 FOLH1 ZBTB42 AC011450.1 RNA5SP395 ANKS6 SLC66A2 LOC105370997 PLCD4 ENSG00000283208 CSE1L-DT SUCLA2-AS1 RCC2 MATCAP1 ADCYAP1R1 ENSG00000256293 ADAM5 ATG10 DLK2 MPV17 NCF4 AL360014.1 L3MBTL3 FRS2 CROCCP3
DIS3L EXTL3 SLC33A2 SANBR ENSG00000259784 GLUD1 AP000233.2 WDR3 CHPF PPEF2 EIF3H ENSG00000260887 ADPRH ENSG00000282718 CAPN12 ULK3 YJU2B ENSG00000229399 EXOSC6 ENSG00000234565 ENSG00000258793 PRCC AC022201.2 MOV10 ENSG00000230166
